# Econazole nitrate BOSS

Organism: Homo sapiens
Source: Enrichr library DSigDB
Set type: genes related to a drug: targets, kinase assay hits, perturbation signatures and literature links
Resource: http://tanlab.ucdenver.edu/DSigDB/DSigDBv1.0/

Genes (32):
ABCB1, AHR, AR, ATXN2, AURKB, BAZ2B, CYP19A1, CYP3A4, ESR1, GNA15, HSP90AA1, HSPB1, KCNH2, KCNQ1, MAPK1, MCHR1, NPBWR1, NPY1R, NPY2R, NR1H4, ONECUT2, PGP, PLA2G4A, PPARD, PPP1CA,
PRDX2, SLC25A20, TAAR1, TDP1, TP53, UBE2N, VDR
